cellular response to hydrogen peroxide
Nakaseomyces glabratus CBS 138, Gene Ontology annotations

Any process that results in a change in state or activity of a cell (in terms of movement, secretion, enzyme production, gene expression, etc.) as a result of a hydrogen peroxide (H2O2) stimulus.

Identifier: GO:0070301
Parent terms: is a cellular response to reactive oxygen species; is a response to hydrogen peroxide
Child terms with annotated genes: cellular detoxification of hydrogen peroxide (3)
Aspect: biological process
Evidence codes: IEA electronic annotation; IMP mutant phenotype

Genes annotated directly (2):
- GLR1 (glutathione-disulfide reductase GLR1): acts upstream of or within, IEA
- YBP1 (Ybp1p): acts upstream of or within, IMP PMID:21844193

Further genes annotated to more specific terms (3):
- CTA1 (catalase A)
- GPX2 (glutathione peroxidase GPX2)
- TSA1 (thioredoxin peroxidase TSA1)
